Bovine papillomavirus: curated Gene Ontology annotations
Source: UniProt-GOA
Evidence codes: IPI physical interaction

protein binding (molecular function, GO:0005515)
- E5: enables, IPI with UniProtKB:P05622 PMID:17609376
